Gene set: GSTM5
Species: Homo sapiens
Database: Harmonizome dataset Pathway Commons Protein-Protein Interactions
Description: glutathione S-transferase mu 5. Cytosolic and membrane-bound forms of glutathione S-transferase are encoded by two distinct supergene families. At present, eight distinct classes of the soluble cytoplasmic mammalian glutathione S-transferases have been identified: alpha, kappa, mu, omega, pi, sigma, theta and zeta. This gene encodes a glutathione S-transferase that belongs to the mu class. The mu class of enzymes functions in the detoxification of electrophilic compounds, including carcinogens, therapeutic drugs, environmental toxins and products of oxidative stress, by conjugation with glutathione. The genes encoding the mu class of enzymes are organized in a gene cluster on chromosome 1p13.3 and are known to be highly polymorphic. These genetic variations can change an individual's susceptibility to carcinogens and toxins as well as affect the toxicity and efficacy of certain drugs. Diversification of these genes has occurred in regions encoding substrate-binding domains, as well as in tissue expression patterns, to accommodate an increasing number of foreign compounds. [provided by RefSeq, Jul 2008] (NCBI Entrez Gene Database, 2949)
Link: http://www.ncbi.nlm.nih.gov/gene/2949
Set type: interacting protein
Association: protein-protein associations from low-throughput or high-throughput protein-protein interaction data
Measurement: association by data aggregation

Genes (9):
ACTB, ACTG1, ATP5F1B, CCT2, HSPA2, HSPA8, PPP1CC, TUBB, UBC
